abnormal hippocampal mossy fiber morphology
Mus musculus (genes given as human orthologs), Harmonizome dataset MPO Gene-Phenotype Associations

absence or misprojection of axons of neuronal cells in the dentate gyrus (Mammalian Phenotype Ontology, MP_0002761)

Link: http://www.informatics.jax.org/searches/Phat.cgi?id=MP:0002761
Set type: phenotype
Association: gene-phenotype associations from phenotyping studies of knockout mice
Measurement: association by various assays depending on phenotype

Genes (25):
- CACNG2 (calcium voltage-gated channel auxiliary subunit gamma 2)
- CHL1 (cell adhesion molecule L1 like)
- CKB (creatine kinase B)
- DCX (doublecortin)
- FMR1 (fragile X messenger ribonucleoprotein 1)
- GDI1 (GDP dissociation inhibitor 1)
- KCNJ6 (potassium inwardly rectifying channel subfamily J member 6)
- LGI1 (leucine rich glioma inactivated 1)
- LRRK2 (leucine rich repeat kinase 2)
- LYST (lysosomal trafficking regulator)
- MT3 (metallothionein 3)
- NR2E1 (nuclear receptor subfamily 2 group E member 1)
- NRP2 (neuropilin 2)
- OLIG3 (oligodendrocyte transcription factor 3)
- PLXNA2 (plexin A2)
- PLXNA3 (plexin A3)
- PLXNA4 (plexin A4)
- PPP3CA (protein phosphatase 3 catalytic subunit alpha)
- SEMA6A (semaphorin 6A)
- SEMA6B (semaphorin 6B)
- SLC30A3 (solute carrier family 30 member 3)
- ST8SIA2 (ST8 alpha-N-acetyl-neuraminide alpha-2,8-sialyltransferase 2)
- STON2 (stonin 2)
- TP73 (tumor protein p73)
- TUBA1A (tubulin alpha 1a)
